Leukocyte, Blood, Pancreatic Ductal Carcinoma
Homo sapiens, CellMarker 2.0

Cell Ontology: CL:0000738
Papers: Pancreatic circulating tumor cell detection by targeted single-cell next-generation sequencing. Cancer letters 2020 (PMID 32896616)
Tissue: Blood
Condition: Pancreatic Ductal Carcinoma

Marker genes (1):
- PTPRC (protein tyrosine phosphatase receptor type C): reported as CD45; experiment (PMID 32896616)
